Gene list: nsd2
Species: Homo sapiens
Database: Harmonizome dataset GeneRIF Biological Term Annotations
Set type: biological term
Association: gene-biological term associations from literature-supported statements describing functions of genes
Measurement: association by literature curation

Genes (9):
- NFKB1 (nuclear factor kappa B subunit 1)
- H3-4 (H3.4 histone, cluster member)
- SETD2 (SET domain containing 2, histone lysine methyltransferase)
- NSD2 (nuclear receptor binding SET domain protein 2)
- AR (androgen receptor)
- ASH1L (ASH1 like histone lysine methyltransferase)
- EHMT2 (euchromatic histone lysine methyltransferase 2)
- KMT5A (lysine methyltransferase 5A)
- NSD1 (nuclear receptor binding SET domain protein 1)
